# Rolandic Epilepsy, Mental Retardation, and Speech Dyspraxia, Autosomal Dominant

Organism: Rattus norvegicus
Source: Rat Genome Database disease ontology annotations
Evidence codes: ISO sequence orthology

Genes annotated directly (1):
- Grin2a (glutamate ionotropic receptor NMDA type subunit 2A): ISO from ClinVar PMID:28492532

Identifier: DOID:9007175
Synonyms: ADRESD; RESDAD
Parent terms: is a apraxia; is a intellectual disability; is a benign epilepsy with centrotemporal spikes
